chr7 114485547 114485666
Rattus norvegicus, miEAA, miRBase Cluster precursor

microRNAs (2):
- rno-mir-151
- rno-mir-3586
